# REACTOME_ABC_FAMILY_PROTEIN_MEDIATED_TRANSPORT

Organism: Mus musculus
Source: MSigDB 2026.2.Mm, Reactome pathways

ABC-family protein mediated transport

Members (87):
Abca12, Abca2, Abca3, Abca4, Abca5, Abca6, Abca7, Abca8b, Abca9, Abcb1a, Abcb4, Abcb5, Abcb6, Abcb7, Abcb8, Abcb9, Abcc1, Abcc10, Abcc2, Abcc3, Abcc4, Abcc5, Abcc6, Abcc9, Abcd1,
Abcd2, Abcd3, Abcf1, Abcg1, Abcg4, Abcg5, Abcg8, Adrm1, Apoa1, Cftr, Derl1, Derl2, Derl3, Eif2s1, Eif2s2, Eif2s3x, Erlec1, Erlin1, Erlin2, Kcnj11, Os9, Pex19, Pex3, Psma1, Psma2,
Psma3, Psma4, Psma5, Psma6, Psma7, Psmb1, Psmb2, Psmb3, Psmb4, Psmb5, Psmb6, Psmb7, Psmc1, Psmc2, Psmc3, Psmc4, Psmc5, Psmc6, Psmd1, Psmd11, Psmd12, Psmd13, Psmd14, Psmd2, Psmd3,
Psmd6, Psmd7, Psmd8, Rnf185, Rnf5, Rps27a, Sel1l, Uba52, Uba52rt, Ubb, Ubc, Vcp

Exact source: R-MMU-382556
